Structure: MCR
Species: Caenorhabditis elegans
Database: Alliance of Genome Resources curated wild-type expression
Description: Pharyngeal neurons that synapse onto marginal cells
Identifier: WBbt:0004461
Parent terms: is a MC neuron

Genes expressed here (30):
- lgc-38 (Gamma-aminobutyric acid receptor subunit beta): (Nematoda Life Stage, in situ reporter) PMID:27740909
- ceh-48 (One cut domain family member): (L4 larva Ce, in situ reporter) PMID:32814896
- rig-6 (Contactin rig-6): (Nematoda Life Stage, in situ reporter) PMID:19341471
- flp-21 (GLGPRPLRF-amide): (Nematoda Life Stage, in situ reporter) PMID:15236235; (Nematoda Life Stage, in situ reporter) PMID:14555955
- ceh-34 (Homeobox protein ceh-34): (L4 larva Ce, in situ reporter) PMID:32814896; (Nematoda Life Stage, in situ reporter) PMID:20713707
- inx-3 (Innexin-3): (Nematoda Life Stage, in situ reporter) PMID:19621339
- ceh-74 (Homeobox domain-containing protein): (L4 larva Ce, in situ reporter) PMID:32814896
- ceh-41 (Homeobox domain-containing protein): (L4 larva Ce, in situ reporter) PMID:32814896
- ceh-39 (Homeobox protein ceh-39): (L4 larva Ce, in situ reporter) PMID:32814896
- unc-17 (Vesicular acetylcholine transporter unc-17): (Nematoda Life Stage, in situ reporter) PMID:26705699; (Nematoda Life Stage, in situ reporter) PMID:24872529
- tmc-1 (Transmembrane channel-like protein 1): (Nematoda Life Stage, in situ reporter) PMID:25695879
- ceh-58 (Homeobox domain-containing protein): (L4 larva Ce, expression assay) PMID:32814896
- ceh-89 (Homeodomain-only protein): (L4 larva Ce, expression assay) PMID:32814896
- ceh-30 (Homeobox protein ceh-30): (L4 larva Ce, in situ reporter) PMID:32814896
- ceh-38 (Homeobox protein ceh-38;One cut domain family member): (L4 larva Ce, in situ reporter) PMID:32814896
- ceh-21 (Homeobox protein ceh-21): (L4 larva Ce, in situ reporter) PMID:32814896
- glr-8 (Ionotropic glutamate receptor L-glutamate and glycine-binding domain-containing protein): (Nematoda Life Stage, in situ reporter) PMID:11222641
- mpz-1 (PDZ domain-containing protein): (Nematoda Life Stage, in situ reporter) PMID:16890216
- inx-7 (Innexin;Innexin-7): (Nematoda Life Stage, in situ reporter) PMID:19621339
- rig-5 (Ig-like domain-containing protein): (Nematoda Life Stage, in situ reporter) PMID:19341471
- ceh-19 (Homeobox protein ceh-19): (L4 larva Ce, in situ reporter) PMID:32814896; (Nematoda Life Stage, in situ reporter) PMID:23315936
- tyra-2 (Tyramine receptor tyra-2): (Nematoda Life Stage, in situ reporter) PMID:15953361
- ceh-82 (Homeobox domain-containing protein): (L4 larva Ce, in situ reporter) PMID:32814896
- exc-7 (RRM domain-containing protein): (newly molted young adult hermaphrodite Ce, expression assay) PMID:32550450
- ceh-18 (Homeobox protein ceh-18;POU domain protein): (L4 larva Ce, in situ reporter) PMID:32814896
- ceh-100 (Homeobox domain-containing protein): (L4 larva Ce, expression assay) PMID:32814896
- ceh-44 (Homeobox protein cut-like ceh-44): (L4 larva Ce, expression assay) PMID:32814896
- ceh-88 (Homeobox domain-containing protein): (L4 larva Ce, in situ reporter) PMID:32814896
- flp-2 (SPREPIRF-amide): (Nematoda Life Stage, in situ reporter) PMID:15236235; (Nematoda Life Stage, in situ reporter) PMID:23315936
- ins-10 (INSulin related): (Nematoda Life Stage, in situ reporter) PMID:24806678
